Atypical B cell(ABC), Peripheral blood
Homo sapiens, CellMarker 2.0

Papers: Shared transcriptional profiles of atypical B cells suggest common drivers of expansion and function in malaria, HIV, and autoimmunity. Science advances 2021 (PMID 34039612)
Tissue: Peripheral blood
Condition: normal

Marker genes (4):
- ITGAX (integrin subunit alpha X): experiment (PMID 34039612)
- FCRL5 (Fc receptor like 5): experiment (PMID 34039612)
- CD72 (CD72 molecule): experiment (PMID 34039612)
- LILRB2 (leukocyte immunoglobulin like receptor B2): experiment (PMID 34039612)
